Organism: Homo sapiens
Source: Probes & Drugs

Targets (13):
- TDP1 (tyrosyl-DNA phosphodiesterase 1): biochemical pActivity 4.8
- RECQL (RecQ like helicase): biochemical pActivity 4.45
- HSD17B10 (hydroxysteroid 17-beta dehydrogenase 10): biochemical pActivity 4.9
- REP: biochemical pActivity 4.0
- FBXO3 (F-box protein 3): biochemical pActivity 4.85
- MAPK10 (mitogen-activated protein kinase 10): biochemical pActivity 5.28
- MAPT (microtubule associated protein tau): biochemical pActivity 4.68
- ALDH1A1 (aldehyde dehydrogenase 1 family member A1): biochemical pActivity 4.55
- KDM4E (lysine demethylase 4E): biochemical pActivity 5.85
- HPGD (15-hydroxyprostaglandin dehydrogenase): biochemical pActivity 4.8
- ALOX15 (arachidonate 15-lipoxygenase): biochemical pActivity 4.5
- MAPK14 (mitogen-activated protein kinase 14): biochemical pActivity 5.45
- APEX1 (apurinic/apyrimidinic endodeoxyribonuclease 1): biochemical pActivity 5.3

Compound: EPIGALLOCATECHIN
